microRNA set: voltage-gated calcium channel activity involved in cardiac muscle cell action potential (GO:0086007)
Species: Mus musculus
Database: miEAA, GO Annotations indirect mature

microRNAs (6):
mmu-miR-153-3p, mmu-miR-15a-5p, mmu-miR-344d-3p, mmu-miR-344e-3p, mmu-miR-410-3p, mmu-miR-669f-3p
